# PMC2944809__F5

Organism: Homo sapiens
Source: Harmonizome dataset PFOCR Pathway Figure Associations 2024
Set type: pathway
Association: protein-pathway associations extracted from figures in published literature
Measurement: association by literature curation

Inhibition of TIR Domain Signaling by TcpC: MyD88-Dependent and Independent Effects on Escherichia coli Virulence (Pathway Figure Optical Character Recognition, )

Genes (9):
TNF, TRAF2, JAK2, SRF, TBK1, MAP2K3, A2M, TLR4, STAT3

Study: PMC2944809
Link: https://pfocr.wikipathways.org/figures/PMC2944809__F5.html
